phosphoenolpyruvate transmembrane transporter activity
Nakaseomyces glabratus CBS 138, Gene Ontology annotations

Enables the transfer of a phosphoenolpyruvate from one side of a membrane to the other.

Identifier: GO:0089721
Parent terms: is a monocarboxylic acid transmembrane transporter activity; is a organophosphate ester transmembrane transporter activity
Aspect: molecular function
Evidence codes: IEA electronic annotation

Genes annotated directly (1):
- CAGL0I09746g: enables, IEA
